Organism: Danio rerio
Source: Alliance of Genome Resources disease annotations
Evidence codes: IEA electronic annotation

Associated genes (1):
- ppcs (phosphopantothenoylcysteine synthetase): implicated via orthology, IEA based on PPCS (Hsa)

Disease: dilated cardiomyopathy 2C
A dilated cardiomyopathy that is characterized by dilated cardiomyopathy of variable severity, with age of onset ranging from 2 to 20 years and that has material basis in homozygous or compound heterozygous mutation in the PPCS gene on chromosome 1p34.
Identifier: DOID:0081159
Synonyms: CMD2C; PPCS-RELATED CONDITION
Parent terms: is a autosomal recessive disease; is a dilated cardiomyopathy
